Gene set: CHL-1
Species: Homo sapiens
Database: Harmonizome dataset COSMIC Cell Line Gene Mutation Profiles
Set type: cell line
Association: gene-cell line associations by mutation of gene in cell line
Measurement: gene mutation by data aggregation

Genes (1196):
AACS, AADACL2, AASS, ABAT, ABCA12, ABCA13, ABCA2, ABCA5, ABCB1, ABCB8, ABCC3, ABCG8, ABHD14B, ABHD2, ACAD9, ACAN, ACE, ACIN1, ACLY, ACOX1, ACOX3, ACSM3, ACSS2, ACTN2, ACY3,
ADAM19, ADAM21, ADAM29, ADAMDEC1, ADAMTS15, ADAMTS16, ADAMTS4, ADAMTS6, ADAMTS9, ADAMTSL4, ADCK2, ADCY1, ADCY5, ADD2, ADGRA3, ADGRB2, ADGRF3, ADGRF5, ADGRV1, ADH1A, ADRA1B, ADTRP, AFTPH, AGL, AGO2,
AHCY, AHCYL2, AHNAK, AHSG, AICDA, AKAP1, AKAP13, AKR1B1, AKT1, ALDH4A1, ALG10B, ALG12, ALK, AMN, ANAPC1, ANGPTL3, ANK1, ANKHD1, ANKHD1-EIF4EBP3, ANKRD12, ANKRD18B, ANKRD30A, ANKRD36, ANKRD44, ANKRD50,
ANLN, ANXA1, ANXA2, AP2A2, AP3B2, AP3D1, AP5Z1, APAF1, APBB3, APOBEC3D, AQP1, ARFGEF1, ARGLU1, ARHGAP22, ARHGAP24, ARHGAP28, ARHGAP39, ARHGEF2, ARHGEF33, ARHGEF40, ARHGEF7, ARID4A, ASXL1, ATAD2, ATF6,
ATG13, ATL2, ATP13A1, ATP1A2, ATP1A3, ATP2B1, ATP2B2, ATP6V0A4, ATP7B, ATP8B1, ATXN1, ATXN2L, AXL, B3GALT4, B3GNT3, B3GNT8, BBS9, BCAN, BCHE, BCR, BET1L, BICRA, BIRC6, BLTP1, BMP1,
BNIP2, BPTF, BRCA2, BRD9, BRWD1, BSN, BTF3, BTK, BTN3A3, BZW1, C1QB, CABIN1, CABP2, CACNA1B, CACNA1C, CACNA1F, CACNA2D2, CALCR, CAMK1, CAPN14, CAPN6, CAPS, CBFA2T2, CCDC137, CCDC141,
CCDC148, CCDC157, CCDC18, CCDC40, CCDC80, CCHCR1, CCNA1, CCNK, CCNL2, CCNP, CCNT2, CCT8L2, CD163L1, CD28, CD40, CD86, CD96, CDAN1, CDC50B, CDCA4, CDCA8, CDH17, CDH23, CDH24, CDH9,
CDHR3, CDHR4, CDHR5, CDK12, CDK14, CDKL2, CDKN2A, CDR2, CDS1, CEACAM3, CEBPZ, CELF1, CELSR2, CELSR3, CEMIP, CENPF, CENPP, CENPQ, CEP131, CEP152, CEP19, CEP78, CEP97, CERT1, CFAP44,
CFAP70, CFAP74, CFH, CFLAR, CHCHD6, CHD2, CHD6, CHD8, CHST12, CHTOP, CIC, CIP2A, CLASP1, CLASP2, CLCN2, CLCN3, CLEC4M, CLN6, CLOCK, CLSPN, CLSTN2, CLUH, CNBP, CNGB3, COA7,
COG7, COL11A1, COL11A2, COL12A1, COL15A1, COL28A1, COL4A2, COL9A1, COL9A2, COMP, COPA, COPB1, COQ5, COQ6, CORO6, COX11, CPAMD8, CPNE1, CPOX, CPSF7, CPT1A, CPT1B, CREB3L1, CREBBP, CRNN,
CRTC1, CRYBA2, CSF1, CSGALNACT2, CSMD1, CSMD2, CSMD3, CST6, CSTF2, CTNNA1, CTPS1, CTR9, CXXC1, CYB561A3, CYFIP1, CYP11A1, CYP11B2, CYP2A13, CYP2A6, CYP3A5, CYTH1, DAAM2, DACH2, DAD1, DAPK3,
DAPP1, DARS2, DBH, DCBLD2, DCHS1, DCT, DDR2, DDX3X, DDX4, DDX43, DDX54, DENND2A, DEPDC1, DGCR8, DHX16, DHX30, DHX33, DIP2C, DIS3L, DMAP1, DMBT1, DMD, DMRTB1, DMTN, DMXL2,
DNAAF3, DNAH1, DNAH3, DNAH7, DNAJB12, DNAJC17, DNAJC2, DNAJC6, DOCK1, DOCK11, DOCK3, DOCK7, DOCK8, DOLK, DOP1B, DPY19L4, DPYD, DRP2, DSCAML1, DSG2, DSP, DST, DTNA, DYM, DYNLT5,
DYSF, E2F3, EBLN2, ECT2L, EEPD1, EFHC2, EGFR, EHD2, EIF2B2, EIF3B, EIF3I, ELFN1, ELMO1, ELOVL6, ELP2, EMCN, EME1, EML4, EML6, ENC1, ENG, ENGASE, ENOX1, ENPEP, EP400,
EPB41, EPB41L2, EPB41L5, EPC2, EPG5, EPHA5, EPRS1, EPS8, ERAP1, ERBB4, ESAM, ESCO1, ESPNL, EXOC4, EYA1, EYS, F2RL2, F8, F9, FADS6, FAM124A, FAM186A, FAM3B, FANCB, FANCI,
FAP, FASN, FAT4, FBXO33, FBXO44, FCGR1A, FCHSD1, FCRL5, FER1L6, FERMT3, FGD6, FGFBP2, FHIP1B, FLG, FLNA, FMN1, FMN2, FNBP4, FNIP2, FOXN1, FOXO6, FREM2, FRG1, FRMPD4, FRRS1,
FTSJ3, FUBP1, FZD9, G3BP2, GABRB1, GAK, GALNT8, GAPDHS, GARS1, GASK1B, GBP1, GCN1, GEMIN4, GFM1, GJA10, GJA3, GJB5, GLRA3, GLRX3, GLYAT, GLYATL3, GOLGB1, GPAT3, GPAT4, GPATCH8,
GPC6, GPNMB, GPR137, GPR142, GPR151, GPR179, GPR37, GRHL2, GRIN2B, GRK3, GRM7, GRWD1, GSDME, GTF2H1, GTF3C1, GTF3C3, GTPBP1, GZF1, H2AC12, H2AC15, H4C5, HDAC1, HDAC9, HECW2, HEMGN,
HERC2, HERC6, HGD, HHATL, HINFP, HIPK3, HKDC1, HLA-C, HM13, HMCN1, HMGCR, HNMT, HOOK2, HORMAD1, HPD, HPGDS, HRC, HS1BP3, HSP90AA1, HSPA14, HSPG2, HTR3E, HTT, HYDIN, ICAM3,
ICE1, IDS, IFIT5, IFNA7, IGF1R, IGSF21, IKBIP, IL12RB2, IL18R1, IL1R2, IL36G, IL36R, IMPG1, IMPG2, INF2, ING5, INO80C, INPP1, INPP5B, INTS1, INTS2, IPO7, IQCB1, IRAK3, IRF3,
IRS1, ITGAX, ITGB4, ITLN1, ITPR3, JADE1, JAK1, JAML, JMJD6, JSRP1, KANK1, KANSL1, KATNIP, KCNA5, KCNAB1, KCNH3, KCNIP4, KCNN2, KCNQ4, KCTD19, KDM3B, KDM5B, KDM6B, KDM7A, KIAA0319L,
KIAA0586, KIAA0825, KIAA1210, KIF17, KIF18A, KIF1B, KIF22, KIF23, KIF3A, KIT, KLHDC10, KLHL10, KLHL17, KLHL25, KLHL30, KMT2C, KRT4, KRT73, KRT74, KRTAP12-2, KRTAP9-1, KYAT3, L3MBTL1, LAMA1, LAMB1,
LAMC1, LARS1, LATS1, LCA5L, LCK, LDOC1, LHFPL2, LILRA2, LIMA1, LIMK1, LMTK2, LNPEP, LPGAT1, LRBA, LRFN2, LRGUK, LRIG1, LRP1, LRP2, LRRC23, LRRC32, LRRC34, LRRC55, LRRFIP2, LYST,
LZTS2, MACC1, MACF1, MAGEA3, MAGEB4, MAGEE1, MAGI3, MAML2, MAOA, MAP10, MAP1A, MAP3K4, MAP4, MAP7D3, MAPK3, MAPK8, MAPKAP1, MARCHF10, MARK4, MASP1, MBP, MDC1, MDGA1, MECOM, MECP2,
MED12L, MEN1, MET, MEX3D, MFSD2A, MGAT5, MGAT5B, MINDY4, MKI67, MMAA, MOGAT3, MPRIP, MPZ, MRM1, MROH1, MRPL36, MSH6, MSMO1, MTFR2, MTHFD1, MTM1, MTMR9, MTRF1L, MUC12, MUC16,
MUC21, MUC4, MUC6, MX2, MYH14, MYH15, MYH7, MYO1E, MYO3B, MYO5B, MYOM2, MYRIP, NALCN, NAMPT, NAT8, NAV2, NAV3, NBAS, NBEAL1, NBEAL2, NBPF15, NCAPD3, NCAPG2, NCAPH, NCKIPSD,
NCOA3, NCOA5, NCOA6, NDST4, NDUFS3, NEDD4, NEXMIF, NFE2L1, NFIC, NHSL1, NIBAN3, NINL, NLRP7, NMBR, NOC3L, NOCT, NOD2, NOG, NOL4, NOL9, NOS1, NOTCH3, NOTCH4, NOX4, NPFFR2,
NPHP4, NPLOC4, NPR1, NR0B1, NR2E1, NRBP1, NRG2, NRP1, NRROS, NRSN1, NRSN2, NRXN1, NSD3, NUAK2, NUBP1, NUDT12, NUP153, NUP155, NUP205, NUP214, NUP98, NYNRIN, OASL, OBSCN, OCM,
OGDH, OIT3, OLFML2B, ONECUT1, OPHN1, OR11L1, OR2G6, OR2Y1, OR4S1, OR52N2, OR8A1, OR8K5, OSTM1, OTOF, P2RY10, PABIR3, PACRG, PAFAH2, PAIP1, PAK6, PARD3B, PARP14, PASD1, PC, PCDH1,
PCDH12, PCDHA1, PCDHA12, PCDHA4, PCDHA6, PCDHGA12, PCDHGB1, PCF11, PCK2, PCLO, PCM1, PCNX2, PCSK1, PDCD11, PDE10A, PDE2A, PDE4DIP, PDE6A, PDE6C, PDGFD, PDGFRA, PDPR, PDS5A, PDZD2, PDZRN4,
PEAR1, PEX12, PGA4, PGA5, PHC2, PHF1, PHF3, PHKB, PHLPP1, PID1, PIK3R2, PIKFYVE, PJA1, PKD1L3, PKDREJ, PKHD1, PKLR, PLA2G2A, PLA2G3, PLEKHF1, PLEKHN1, PLEKHO2, PLG, PLLP, PLPP4,
PLPP6, PLPPR4, PLXDC1, PLXNA3, PLXNB2, PLXND1, PML, PMM1, PMS1, POLR1A, POLR1F, POLR3H, POP1, POTEA, PPEF1, PPFIA1, PPFIA4, PPP1R10, PPP1R3C, PPP1R42, PPP1R9A, PPP6R1, PRAMEF1, PRC1, PRDM15,
PREX2, PRKAB1, PRKACB, PRR12, PRR14L, PRRC2C, PRSS48, PRUNE2, PSD3, PSG6, PSMD13, PSPC1, PTPN3, PTPRC, PTPRD, PXMP2, PZP, QPCTL, QSOX1, QTRT2, R3HDM2, R3HDML, RAB3C, RAB3GAP1, RAB40B,
RABEP1, RAD17, RAD50, RAD52, RALGAPB, RANBP2, RAP1GAP2, RAPGEF6, RARA, RARB, RASAL2, RASGRF1, RASGRF2, RBM11, RBM12B-AS1, RBMXL3, REC8, RECQL, RELN, REM1, REPS1, RERGL, RFNG, RFPL4A, RFX5,
RFX7, RHBDF2, RHOC, RHOXF2, RHPN2, RIMS1, RINT1, RIPOR3, RIPPLY1, RNASE12, RNF148, RNF170, RNF19B, RNPEP, RPA3, RPGR, RPL18A, RPL3L, RPL7, RPS2, RPS6KA5, RPS6KB1, RRP1, RRP8, RSBN1L,
RTF1, RTKN2, RTL5, RTL9, RTN4, RYR2, S100A2, S100G, SAMD3, SAR1A, SARDH, SATB1, SBNO2, SCAF1, SCARB1, SCMH1, SCN10A, SCN11A, SCN2A, SCN3A, SCN3B, SCN8A, SCPEP1, SCUBE2, SCYL1,
SCYL3, SDK1, SDK2, SEL1L3, SEMA3A, SEMA4D, SENP5, SENP6, SERPINA1, SERPINB3, SERPINE1, SETBP1, SETD7, SETX, SF3B2, SFN, SFTPA1, SFTPB, SGIP1, SGPP1, SH2D5, SH3RF1, SH3RF2, SH3YL1, SHANK2,
SHC1, SIGLEC12, SIGLEC6, SIGLEC8, SIKE1, SKA3, SLA, SLC16A7, SLC17A4, SLC19A3, SLC1A7, SLC22A12, SLC22A14, SLC22A8, SLC25A1, SLC25A51, SLC27A3, SLC27A6, SLC2A4RG, SLC30A8, SLC35E3, SLC35F4, SLC39A6, SLC44A1, SLC5A11,
SLC67A2, SLC6A7, SLC7A7, SLC7A9, SLC8A1, SLFN13, SLITRK2, SLITRK4, SLX4, SMAD5, SMARCA1, SMARCA2, SMC1A, SMO, SMPD4, SMR3B, SMS, SMURF1, SMYD4, SNX18, SOHLH1, SOHLH2, SORCS2, SOS1, SP4,
SP8, SPAG9, SPARCL1, SPATA1, SPATA20, SPATA6L, SPATS2, SPEF2, SPHK1, SPHKAP, SPICE1, SPRR1B, SPTA1, SPTB, SRCAP, SRPK2, SRR, SRRM2, SRSF3, ST18, ST6GALNAC2, ST7, ST8SIA2, STAB2, STARD3,
STAT3, STEAP2, STK40, STX4, STXBP5, SUCLG2, SULT6B1, SUN2, SUPT16H, SUZ12, SV2B, SVBP, SYCE2, SYDE2, SYK, SYNE1, TADA3, TAF1, TAF3, TAF4B, TAF5L, TAF6L, TAGAP, TBC1D20, TBK1,
TBL1X, TBX3, TCF20, TDP2, TDRD9, TENM1, TET2, TEX13B, TEX14, TEX15, TFB1M, TFEB, TFG, TGFB1I1, THRA, THRAP3, THRB, THUMPD2, TLK2, TLR3, TM7SF2, TMCC1, TMEM132D, TMEM177, TMEM201,
TMEM240, TMEM59, TMEM63B, TMF1, TMPRSS12, TMPRSS6, TNFAIP3, TNFAIP6, TNFRSF1A, TNFSF8, TNNC1, TNPO2, TOB2, TOE1, TOM1L1, TOMM7, TOP1MT, TOR1AIP1, TP53, TRAF2, TRAFD1, TRAK2, TRIM21, TRIM26, TRIM4,
TRIM40, TRIM45, TRIM49, TRIM69, TRIO, TRMT61A, TRMT9B, TRNAU1AP, TRPS1, TRPT1, TRRAP, TSC22D1, TSHZ3, TSPAN16, TSPAN33, TSPYL5, TSSK2, TTBK2, TTC14, TTI1, TTN, TYW1, UBA7, UBAP2L, UBE2I,
UBE3B, UBR1, UBR7, UBXN4, UGGT1, UGT1A10, UGT1A4, UHRF1, UMODL1, UNC13C, UNC45B, UNC80, USH2A, USP31, USP42, UTP14C, VAPB, VARS2, VAV3, VDR, VEZF1, VKORC1L1, VMP1, VPS13B, VPS13C,
VWA2, VWF, WASF3, WDFY3, WDFY4, WDR11, WDR19, WDR20, WDR45, WDR70, WFDC12, WHRN, WRN, WWC3, YARS2, YIPF3, YY1AP1, ZBED8L, ZBTB40, ZC3H4, ZCCHC3, ZDHHC23, ZFHX2, ZFP37, ZIM3,
ZKSCAN1, ZKSCAN4, ZKSCAN7, ZMYM2, ZNF12, ZNF143, ZNF165, ZNF182, ZNF197, ZNF207, ZNF215, ZNF235, ZNF248, ZNF300, ZNF426, ZNF431, ZNF483, ZNF492, ZNF493, ZNF496, ZNF500, ZNF555, ZNF574, ZNF586, ZNF607,
ZNF608, ZNF638, ZNF653, ZNF689, ZNF699, ZNF765, ZNF785, ZNF799, ZNF827, ZNF83, ZNF84, ZNF850, ZNF92, ZNFX1, ZNRF3, ZP4, ZSCAN2, ZSCAN5B, ZSCAN5DP, ZZEF1, ZZZ3
